Organism: Homo sapiens
Source: Human Phenotype Ontology gene annotations

Genes with this phenotype in their diseases (132):
- ACAT1 (acetyl-CoA acetyltransferase 1): Beta-ketothiolase deficiency (ORPHA:134, occasional)
- ALPL (alkaline phosphatase, biomineralization associated): infantile hypophosphatasia (OMIM:241500)
- AQP2 (aquaporin 2): Arginine vasopressin resistance (ORPHA:223, frequent)
- ARG1 (arginase 1): arginase deficiency (OMIM:207800)
- ASXL1 (ASXL transcriptional regulator 1): Aggressive systemic mastocytosis (ORPHA:98850, frequent)
- ATM (ATM serine/threonine kinase): Mantle cell lymphoma (ORPHA:52416, frequent)
- ATP1A2 (ATPase Na+/K+ transporting subunit alpha 2): Alternating hemiplegia of childhood (ORPHA:2131, frequent)
- ATP1A3 (ATPase Na+/K+ transporting subunit alpha 3): Alternating hemiplegia of childhood (ORPHA:2131, frequent)
- ATRX (ATRX chromatin remodeler): Neuroendocrine tumor of stomach (ORPHA:100075, frequent)
- AVPR2 (arginine vasopressin receptor 2): Arginine vasopressin resistance (ORPHA:223, frequent)
- BANK1 (B cell scaffold protein with ankyrin repeats 1): Systemic lupus erythematosus (ORPHA:536, very frequent)
- BCOR (BCL6 corepressor): Acute promyelocytic leukemia (ORPHA:520, frequent)
- BLK (BLK proto-oncogene, Src family tyrosine kinase): Systemic lupus erythematosus (ORPHA:536, very frequent)
- BRCA1 (BRCA1 DNA repair associated): Cholangiocarcinoma (ORPHA:70567, occasional); Familial pancreatic carcinoma (ORPHA:1333, very frequent)
- BRCA2 (BRCA2 DNA repair associated): Cholangiocarcinoma (ORPHA:70567, occasional); Familial pancreatic carcinoma (ORPHA:1333, very frequent)
- C4A (complement C4A (Chido/Rodgers blood group)): Systemic lupus erythematosus (ORPHA:536, very frequent); Behçet disease (ORPHA:117, occasional)
- C4B (complement C4B (Chido/Rodgers blood group)): Systemic lupus erythematosus (ORPHA:536, very frequent)
- CACNA1A (calcium voltage-gated channel subunit alpha1 A): Alternating hemiplegia of childhood (ORPHA:2131, frequent)
- CALR (calreticulin): Primary myelofibrosis (ORPHA:824, occasional)
- CBL (Cbl proto-oncogene): Aggressive systemic mastocytosis (ORPHA:98850, frequent)
- CBS (cystathionine beta-synthase): Homocystinuria due to cystathionine beta-synthase deficiency (ORPHA:394, occasional)
- CCND1 (cyclin D1): Mantle cell lymphoma (ORPHA:52416, frequent)
- CCR1 (C-C motif chemokine receptor 1): Behçet disease (ORPHA:117, occasional)
- CD247 (CD247 molecule): T-B+NK+ severe combined immunodeficiency due to CD3delta/CD3epsilon/CD3zeta deficiency (ORPHA:169160, occasional)
- CD3D (CD3 delta subunit of T-cell receptor complex): T-B+NK+ severe combined immunodeficiency due to CD3delta/CD3epsilon/CD3zeta deficiency (ORPHA:169160, occasional)
- CD3E (CD3 epsilon subunit of T-cell receptor complex): T-B+NK+ severe combined immunodeficiency due to CD3delta/CD3epsilon/CD3zeta deficiency (ORPHA:169160, occasional)
- CD4 (CD4 molecule): Whipple disease (ORPHA:3452, very frequent)
- CDKN1B (cyclin dependent kinase inhibitor 1B): Multiple endocrine neoplasia type 1 (ORPHA:652, occasional)
- CDKN2A (cyclin dependent kinase inhibitor 2A): Familial pancreatic carcinoma (ORPHA:1333, very frequent)
- CDKN2B (cyclin dependent kinase inhibitor 2B): Multiple endocrine neoplasia type 1 (ORPHA:652, occasional)
- CR2 (complement C3d receptor 2): Systemic lupus erythematosus (ORPHA:536, very frequent)
- CTLA4 (cytotoxic T-lymphocyte associated protein 4): Systemic lupus erythematosus (ORPHA:536, very frequent)
- DNASE1 (deoxyribonuclease 1): Systemic lupus erythematosus (ORPHA:536, very frequent)
- ERAP1 (endoplasmic reticulum aminopeptidase 1): Behçet disease (ORPHA:117, occasional)
- ETS1 (ETS proto-oncogene 1, transcription factor): Systemic lupus erythematosus (ORPHA:536, very frequent)
- FAS (Fas cell surface death receptor): Behçet disease (ORPHA:117, occasional)
- FCGR2B (Fc gamma receptor IIb): Systemic lupus erythematosus (ORPHA:536, very frequent)
- FCGR3B (Fc gamma receptor IIIb): Systemic lupus erythematosus (ORPHA:536, very frequent)
- FIP1L1 (factor interacting with PAPOLA and CPSF1): Acute promyelocytic leukemia (ORPHA:520, frequent)
- FLI1 (Fli-1 proto-oncogene, ETS transcription factor): Peripheral primitive neuroectodermal tumor (ORPHA:370348, occasional)
- GBA1 (glucosylceramidase beta 1): Gaucher disease type 1 (ORPHA:77259, very frequent)
- GLA (galactosidase alpha): Fabry disease (ORPHA:324, frequent)
- HLA-B (major histocompatibility complex, class I, B): Giant cell arteritis (ORPHA:397, very frequent); Takayasu arteritis (ORPHA:3287, frequent); Behçet disease (ORPHA:117, occasional)
- HLA-DRB1 (major histocompatibility complex, class II, DR beta 1): Giant cell arteritis (ORPHA:397, very frequent); Systemic lupus erythematosus (ORPHA:536, very frequent); sarcoidosis (OMIM:181000)
- HLCS (holocarboxylase synthetase): Holocarboxylase synthetase deficiency (ORPHA:79242, very frequent)
- HMGCL (3-hydroxy-3-methylglutaryl-CoA lyase): 3-hydroxy-3-methylglutaric aciduria (ORPHA:20, frequent)
- IFNGR1 (interferon gamma receptor 1): immunodeficiency 27A (OMIM:209950); Behçet disease (ORPHA:117, occasional)
- IGH (immunoglobulin heavy locus): Mantle cell lymphoma (ORPHA:52416, frequent)
- IGHG1 (immunoglobulin heavy constant gamma 1 (G1m marker)): Systemic lupus erythematosus (ORPHA:536, very frequent)
- IL10 (interleukin 10): Systemic lupus erythematosus (ORPHA:536, very frequent); Behçet disease (ORPHA:117, occasional)
- IL12A (interleukin 12A): Behçet disease (ORPHA:117, occasional)
- IL12A-AS1 (IL12A antisense RNA 1): Behçet disease (ORPHA:117, occasional)
- IL12B (interleukin 12B): Takayasu arteritis (ORPHA:3287, frequent)
- IL23R (interleukin 23 receptor): Behçet disease (ORPHA:117, occasional)
- IRAK1 (interleukin 1 receptor associated kinase 1): Systemic lupus erythematosus (ORPHA:536, very frequent)
- IRF2BP2 (interferon regulatory factor 2 binding protein 2): Acute promyelocytic leukemia (ORPHA:520, frequent)
- IRF4 (interferon regulatory factor 4): Whipple disease (ORPHA:3452, very frequent)
- IRF5 (interferon regulatory factor 5): Systemic lupus erythematosus (ORPHA:536, very frequent)
- ITGAM (integrin subunit alpha M): Systemic lupus erythematosus (ORPHA:536, very frequent)
- ITPR3 (inositol 1,4,5-trisphosphate receptor type 3): immunodeficiency 133 (OMIM:621254, 1/1)
- JAK2 (Janus kinase 2): Primary myelofibrosis (ORPHA:824, occasional)
- JAZF1 (JAZF zinc finger 1): Systemic lupus erythematosus (ORPHA:536, very frequent)
- KIAA0319L (KIAA0319 like): Systemic lupus erythematosus (ORPHA:536, very frequent)
- KLRC4 (killer cell lectin like receptor C4): Behçet disease (ORPHA:117, occasional)
- KRAS (KRas proto-oncogene, GTPase): Familial pancreatic carcinoma (ORPHA:1333, very frequent)
- MC2R (melanocortin 2 receptor): Familial glucocorticoid deficiency (ORPHA:361, frequent)
- MECP2 (methyl-CpG binding protein 2): Systemic lupus erythematosus (ORPHA:536, very frequent); X-linked intellectual disability-psychosis-macroorchidism syndrome (ORPHA:3077, frequent)
- MEFV (MEFV innate immunity regulator, pyrin): Behçet disease (ORPHA:117, occasional)
- MEN1 (menin 1): Multiple endocrine neoplasia type 1 (ORPHA:652, occasional)
- MLX (MAX dimerization protein MLX): Takayasu arteritis (ORPHA:3287, frequent)
- MMADHC (metabolism of cobalamin associated D): Methylmalonic acidemia with homocystinuria, type cblD (ORPHA:79283, very frequent)
- MMUT (methylmalonyl-CoA mutase): Vitamin B12-unresponsive methylmalonic acidemia type mut- (ORPHA:79312, very frequent)
- MPL (MPL proto-oncogene, thrombopoietin receptor): Primary myelofibrosis (ORPHA:824, occasional)
- MRAP (melanocortin 2 receptor accessory protein): Familial glucocorticoid deficiency (ORPHA:361, frequent)
- MT-TL2 (mitochondrially encoded tRNA leucine 2 (CUN)): Alternating hemiplegia of childhood (ORPHA:2131, frequent)
- MYD88 (MYD88 innate immune signal transduction adaptor): Waldenström macroglobulinemia (ORPHA:33226, occasional)
- NABP1 (nucleic acid binding protein 1): Acute promyelocytic leukemia (ORPHA:520, frequent)
- NAGS (N-acetylglutamate synthase): hyperammonemia due to N-acetylglutamate synthase deficiency (OMIM:237310, 1/3)
- NFS1 (NFS1 cysteine desulfurase): combined oxidative phosphorylation deficiency 52 (OMIM:619386, 3/3)
- NNT (nicotinamide nucleotide transhydrogenase): Familial glucocorticoid deficiency (ORPHA:361, frequent)
- NPM1 (nucleophosmin 1): Acute promyelocytic leukemia (ORPHA:520, frequent)
- NUMA1 (nuclear mitotic apparatus protein 1): Acute promyelocytic leukemia (ORPHA:520, frequent)
- OTC (ornithine transcarbamylase): Ornithine transcarbamylase deficiency (ORPHA:664, frequent)
- P4HA2 (prolyl 4-hydroxylase subunit alpha 2): Giant cell arteritis (ORPHA:397, very frequent)
- PALB2 (partner and localizer of BRCA2): Familial pancreatic carcinoma (ORPHA:1333, very frequent)
- PALLD (palladin, cytoskeletal associated protein): Familial pancreatic carcinoma (ORPHA:1333, very frequent)
- PDCD1 (programmed cell death 1): Systemic lupus erythematosus (ORPHA:536, very frequent)
- PKHD1 (PKHD1 ciliary IPT domain containing fibrocystin/polyductin): Caroli disease (ORPHA:53035, occasional)
- PML (PML nuclear body scaffold): Acute promyelocytic leukemia (ORPHA:520, frequent)
- PRKAR1A (protein kinase cAMP-dependent type I regulatory subunit alpha): Acute promyelocytic leukemia (ORPHA:520, frequent)
- PTCRA (pre T cell antigen receptor alpha): immunodeficiency 126, susceptibility to (OMIM:620931, 1/1)
- PTPN22 (protein tyrosine phosphatase non-receptor type 22): Giant cell arteritis (ORPHA:397, very frequent); Systemic lupus erythematosus (ORPHA:536, very frequent)
- PTPN3 (protein tyrosine phosphatase non-receptor type 3): Cholangiocarcinoma (ORPHA:70567, occasional)
- PXK (PX domain containing serine/threonine kinase like): Systemic lupus erythematosus (ORPHA:536, very frequent)
- RABL3 (RAB, member of RAS oncogene family like 3): Familial pancreatic carcinoma (ORPHA:1333, very frequent)
- RARA (retinoic acid receptor alpha): Acute promyelocytic leukemia (ORPHA:520, frequent)
- RHOBTB2 (Rho related BTB domain containing 2): Alternating hemiplegia of childhood (ORPHA:2131, frequent)
- ROS1 (ROS proto-oncogene 1, receptor tyrosine kinase): Cholangiocarcinoma (ORPHA:70567, occasional)
- RUNX1 (RUNX family transcription factor 1): Aggressive systemic mastocytosis (ORPHA:98850, frequent)
- SCARB2 (scavenger receptor class B member 2): Gaucher disease type 1 (ORPHA:77259, very frequent)
- SCN2A (sodium voltage-gated channel alpha subunit 2): Alternating hemiplegia of childhood (ORPHA:2131, frequent)
- SDHA (succinate dehydrogenase complex flavoprotein subunit A): Carney triad (ORPHA:139411, occasional)
- SDHB (succinate dehydrogenase complex iron sulfur subunit B): Carney triad (ORPHA:139411, occasional)
- SDHC (succinate dehydrogenase complex subunit C): Carney triad (ORPHA:139411, occasional)
- SLC19A2 (solute carrier family 19 member 2): Thiamine-responsive megaloblastic anemia syndrome (ORPHA:49827, very frequent)
- SLC1A3 (solute carrier family 1 member 3): Alternating hemiplegia of childhood (ORPHA:2131, frequent)
- SLC2A1 (solute carrier family 2 member 1): Alternating hemiplegia of childhood (ORPHA:2131, frequent)
- SLC39A4 (solute carrier family 39 member 4): Acrodermatitis enteropathica (ORPHA:37, occasional)
- SLC46A1 (solute carrier family 46 member 1): Hereditary folate malabsorption (ORPHA:90045, very frequent)
- SLC4A1 (solute carrier family 4 member 1 (Diego blood group)): renal tubular acidosis, distal, 4, with hemolytic anemia (OMIM:611590)
- SMAD4 (SMAD family member 4): Familial pancreatic carcinoma (ORPHA:1333, very frequent)
- SPP1 (secreted phosphoprotein 1): Systemic lupus erythematosus (ORPHA:536, very frequent)
- SRSF2 (serine and arginine rich splicing factor 2): Aggressive systemic mastocytosis (ORPHA:98850, frequent)
- STAR (steroidogenic acute regulatory protein): Familial glucocorticoid deficiency (ORPHA:361, frequent)
- STAT3 (signal transducer and activator of transcription 3): Acute promyelocytic leukemia (ORPHA:520, frequent)
- STAT4 (signal transducer and activator of transcription 4): Systemic lupus erythematosus (ORPHA:536, very frequent); Behçet disease (ORPHA:117, occasional)
- STAT5B (signal transducer and activator of transcription 5B): Acute promyelocytic leukemia (ORPHA:520, frequent)
- SYK (spleen associated tyrosine kinase): immunodeficiency 82 with systemic inflammation (OMIM:619381, 1/6)
- TBL1XR1 (TBL1X/Y related 1): Acute promyelocytic leukemia (ORPHA:520, frequent)
- TET2 (tet methylcytosine dioxygenase 2): Aggressive systemic mastocytosis (ORPHA:98850, frequent); Primary myelofibrosis (ORPHA:824, occasional)
- TGFB1 (transforming growth factor beta 1): Camurati-Engelmann disease (ORPHA:1328, occasional)
- TLR4 (toll like receptor 4): Behçet disease (ORPHA:117, occasional)
- TLR7 (toll like receptor 7): Systemic lupus erythematosus (ORPHA:536, very frequent)
- TNFAIP3 (TNF alpha induced protein 3): Systemic lupus erythematosus (ORPHA:536, very frequent)
- TNFSF4 (TNF superfamily member 4): Systemic lupus erythematosus (ORPHA:536, very frequent)
- TNIP1 (TNFAIP3 interacting protein 1): Systemic lupus erythematosus (ORPHA:536, very frequent)
- TP53 (tumor protein p53): Familial pancreatic carcinoma (ORPHA:1333, very frequent)
- TREX1 (three prime repair exonuclease 1): Systemic lupus erythematosus (ORPHA:536, very frequent)
- TXNRD2 (thioredoxin reductase 2): Familial glucocorticoid deficiency (ORPHA:361, frequent)
- UBAC2 (UBA domain containing 2): Behçet disease (ORPHA:117, occasional)
- UBE2L3 (ubiquitin conjugating enzyme E2 L3): Systemic lupus erythematosus (ORPHA:536, very frequent)
- ZBTB16 (zinc finger and BTB domain containing 16): Acute promyelocytic leukemia (ORPHA:520, frequent)

Phenotype: Anorexia
Lack of desire to eat (loss of appetite).
Identifier: HP:0002039
Synonyms: Deliberately not eating; Obsessive dieting; Refusing to eat
Parent terms: is a Abdominal symptom
